GO0004872 receptor activity
Homo sapiens, miEAA, miRWalk GO mature

microRNAs (143):
hsa-let-7a-5p hsa-let-7b-5p hsa-let-7c-5p hsa-let-7d-5p hsa-let-7e-5p hsa-let-7f-5p hsa-let-7i hsa-let-7i-5p hsa-miR-1-3p hsa-miR-100-5p hsa-miR-101-3p hsa-miR-103a-3p hsa-miR-105-5p hsa-miR-106a-5p hsa-miR-106b-5p hsa-miR-107 hsa-miR-10a-5p hsa-miR-10b-5p hsa-miR-122-5p hsa-miR-1226-3p hsa-miR-124-3p hsa-miR-1256 hsa-miR-125a-5p hsa-miR-125b-5p hsa-miR-126-3p
hsa-miR-1260b hsa-miR-1271-5p hsa-miR-128-3p hsa-miR-129-5p hsa-miR-1303 hsa-miR-130b-5p hsa-miR-132-3p hsa-miR-141-3p hsa-miR-144-3p hsa-miR-145-5p hsa-miR-146a-3p hsa-miR-146a-5p hsa-miR-148b-3p hsa-miR-149-5p hsa-miR-151a-3p hsa-miR-155-5p hsa-miR-15a-5p hsa-miR-15b-5p hsa-miR-16-5p hsa-miR-17-3p hsa-miR-17-5p hsa-miR-181a-5p hsa-miR-181b-5p hsa-miR-181c-5p hsa-miR-183-5p
hsa-miR-185-5p hsa-miR-186-5p hsa-miR-18a-3p hsa-miR-192-5p hsa-miR-193a-3p hsa-miR-193b-3p hsa-miR-195-5p hsa-miR-196a-5p hsa-miR-197-3p hsa-miR-19a-3p hsa-miR-19b-1-5p hsa-miR-19b-3p hsa-miR-200a-3p hsa-miR-200b-3p hsa-miR-200c-3p hsa-miR-204-5p hsa-miR-205-5p hsa-miR-208a-3p hsa-miR-20a-5p hsa-miR-21-5p hsa-miR-214-3p hsa-miR-215-5p hsa-miR-221-3p hsa-miR-222-3p hsa-miR-224-5p
hsa-miR-23b-3p hsa-miR-24-3p hsa-miR-25-3p hsa-miR-26b-5p hsa-miR-27b-3p hsa-miR-296-3p hsa-miR-29a-3p hsa-miR-30a-5p hsa-miR-30c-2-3p hsa-miR-30c-5p hsa-miR-31-5p hsa-miR-32-5p hsa-miR-320a-3p hsa-miR-320b hsa-miR-324-3p hsa-miR-326 hsa-miR-331-3p hsa-miR-335-5p hsa-miR-338-5p hsa-miR-33a-5p hsa-miR-340-5p hsa-miR-346 hsa-miR-34a-5p hsa-miR-34b-3p hsa-miR-34c-5p
hsa-miR-361-5p hsa-miR-365a-3p hsa-miR-374b-5p hsa-miR-375-3p hsa-miR-378a-3p hsa-miR-421 hsa-miR-423-3p hsa-miR-423-5p hsa-miR-425-5p hsa-miR-429 hsa-miR-449a hsa-miR-454-3p hsa-miR-455-3p hsa-miR-484 hsa-miR-486-5p hsa-miR-504-5p hsa-miR-520b-3p hsa-miR-520e-3p hsa-miR-532-3p hsa-miR-545-3p hsa-miR-548b-3p hsa-miR-577 hsa-miR-589-5p hsa-miR-590-3p hsa-miR-615-3p
hsa-miR-652-3p hsa-miR-657 hsa-miR-671-5p hsa-miR-7-5p hsa-miR-744-5p hsa-miR-766-3p hsa-miR-769-5p hsa-miR-877-3p hsa-miR-877-5p hsa-miR-9-3p hsa-miR-9-5p hsa-miR-92a-3p hsa-miR-93-3p hsa-miR-93-5p hsa-miR-940 hsa-miR-96-5p hsa-miR-98-5p hsa-miR-99a-5p
